Gene set: pulmonary artery endothelial cell
Species: Homo sapiens
Database: Harmonizome dataset TISSUES Text-mining Tissue Protein Expression Evidence Scores
Set type: tissue
Association: protein-tissue associations from automated text-mining of biomedical literature
Measurement: association by text-mining

Genes (257):
NOS3, BMPR2, KNG1, SOD2, ALB, CAT, NUS1, EDN1, SLC39A14, ICMT, ACE, CAV1, WSB1, HSP90AA1, RAC3, RAC1, ANG, TRPC4, CASP3, OGG1, PRDX5, SNRNP70, TXN, APLN, DECR1,
SELE, HOXD8, FGF2, HOXD1, AKT1, CDH5, UTS2, PXN, FN1, PLA2G1B, MAPK13, P2RY2, ADCY6, VEGFA, SMAD9, PLA2G5, TNF, GPR4, HOXD3, HOXD4, DSTN, PTGIR, MYOCD, VDAC2, CNGA2,
DCTN2, LPCAT3, CAST, PLG, CTNND1, MYLK, LAMA5, ASS1, XDH, NPPA, TAP1, HYAL1, TRPC1, BLVRA, ID1, VWF, ANXA5, ANGPT1, ICAM1, PTGS1, GCH1, BCAM, ASPM, ERF, MBTPS1,
CALM2, CALM3, CALM1, LIPN, HTR1B, ACVRL1, CTTN, DDAH1, HNRNPU, F2R, DCD, PPP1R15A, GUCY2C, ALOX5, JUN, F2RL2, NPR1, ADM, HMOX1, BMP2, NHERF2, DNTT, SRC, ARHGAP35, CSAD,
TXNDC9, ARSB, CACNA1G, IGLV2-8, RNH1, LTA4H, ADCY2, PLD2, MCM8, GDF2, SPHK2, PDGFB, SKIC2, RORA, SMAD2, MYLK3, VDAC1, CORO1B, BCL2L1, MPO, POU2F3, IGFBP4, RIN2, HOXA1, COL18A1,
SPHK1, NOX5, CDX1, ROCK2, BBX, TXNDC17, MARCKS, GIT2, NDUFC2, SELP, RBPJL, XG, TGFB1, HBP1, DNASE1, CCL11, HTR7, NOX1, DAPK3, IQGAP1, CLIC4, USP1, BET1, RCN1, OAZ1,
NAMPT, SEBOX, IL1B, CCDC34, MARCKSL1, PLA2G6, PRCP, HSPBP1, NOXA1, PLAU, PTPRD, NOX3, PTPN12, MAPK14, GIT1, MAPK10, SPR, VCL, KCNJ2, DNM2, NFKBIA, RAP2B, RAB1B, SAR1A, ARF3,
PTPN11, PTAFR, CCL26, CCL13, CYP11B2, VASP, PCDH8, ATP2A3, KAT5, CCL2, PSMC6, GAPDH, CALD1, CCL27, G6PD, CXCL8, NR1I2, TGFBR1, PPP1R12A, PLAT, RAMP2, NR0B2, CALCRL, LIG3, CCL24,
THBD, NR1H4, EGR1, AIFM1, RBMS1, ACVR2A, SGPL1, NONO, ENDOG, CYP2J2, NFKBIB, CASP8, CFL1, LGALS1, PPARG, KLF2, CTSG, PARP1, ESRRA, IFNAR2, HDAC6, PTGIS, F3, ENTPD2, RDX,
PLA2G4A, MAP3K5, MAP2K4, HMBS, GAS6, THBS1, SP3, PROCR, ATR, NR3C2, ELANE, FLNC, CXCR2, APLNR, ZHX2, MSN, EDNRB, MAP2K3, PYCR1, AXL, BMPR1A, PRTN3, BDKRB1, TF, CDC42,
EPO, PTPA, ITGB4, ECE1, ITGAM, PTPN3, ARHGEF12
